free ubiquitin chain polymerization
Homo sapiens, Harmonizome dataset GO Biological Process Annotations 2025

The process of creating free ubiquitin chains, compounds composed of a large number of ubiquitin monomers. These chains are not conjugated to a protein. (Gene Ontology, GO_0010994)

Link: http://amigo.geneontology.org/amigo/term/GO:0010994
Set type: biological process
Association: gene-biological process associations from curated gene annotations
Measurement: association by literature curation

Genes (7):
TRIM6-TRIM34, UBE2S, PRKN, UBE2C, TRIM32, UBE2K, RNF135
